Compound: PD061226
Species: Homo sapiens
Database: Probes & Drugs

Targets (12):
- ALDH1A1 (aldehyde dehydrogenase 1 family member A1): biochemical pActivity 4.42
- CYP1A2 (cytochrome P450 family 1 subfamily A member 2): biochemical pActivity 4.9
- CYP2D6 (cytochrome P450 family 2 subfamily D member 6 (gene/pseudogene)): biochemical pActivity 5.1
- HPGD (15-hydroxyprostaglandin dehydrogenase): biochemical pActivity 4.5
- HSD17B10 (hydroxysteroid 17-beta dehydrogenase 10): biochemical pActivity 4.4
- IMPA1 (inositol monophosphatase 1): biochemical pActivity 4.55
- MAPK1 (mitogen-activated protein kinase 1): biochemical pActivity 4.4
- NPC1 (NPC intracellular cholesterol transporter 1): biochemical pActivity 5.4
- PTPN11 (protein tyrosine phosphatase non-receptor type 11): biochemical pActivity 6.5
- RAB9A (RAB9A, member RAS oncogene family): biochemical pActivity 5.35
- SMN1 (survival of motor neuron 1, telomeric): biochemical pActivity 4.95
- THRB (thyroid hormone receptor beta): biochemical pActivity 4.5
